Organism: Homo sapiens
Source: ChEA3 tissue library, brain
Content: genes co-expressed with the factor in samples of this tissue

Co-expressed genes (300):
FRMPD4, MYO5A, ARHGAP20, SCN2A, TMOD2, KCNMA1, SORL1, SPTBN1, GRIN2A, DOCK3, KCNQ5, DLG2, GABRB2, GRM5, SLC4A10, KCNH1, SCN8A, STXBP5L, KCNA2, PEX5L, RGS7BP, NALCN, SV2B, ITPR1, ARFGEF3,
STXBP5, CNTN1, REPS2, GDA, PLPPR4, LONRF2, PRKCB, DLGAP1, UNC13A, NRXN1, NEGR1, KIF5C, RIMS1, FRRS1L, ANK2, GRIN2B, SMARCA2, GRIA2, SLC24A2, MEF2C, RYR2, AKAP11, SGIP1, AK5, CDKL5,
KCNS2, ADAM22, ARHGEF12, RAPGEF4, NR3C2, SYNE1, HLF, PSD3, GABRA1, ST8SIA3, DOCK9, GPRASP1, PLCB1, CADM2, UNC80, IPCEF1, HERC1, ATP2B2, TNR, SPTAN1, CHL1, PIK3R1, PCLO, KCNC2, RAPGEF5,
KCTD16, CREG2, LRP1B, SYT16, GLS, HCN1, SHC3, KIAA1549L, ANK3, GUCY1A2, CALM1, MRTFB, PDE4DIP, JAKMIP1, KCNB1, DNM3, MYCBP2, MAP3K5, VPS13D, DCLK1, ADCY1, OPCML, DNAJC6, ARHGEF9, LRRC7,
PTPRT, PREPL, ERICH3, ATP9A, AJAP1, KALRN, GABRA2, EPS15, FRY, CNKSR2, TRHDE, ARHGAP26, ATXN1, MYRIP, DOK6, KCNH5, PRKCE, GPR179, GABRA4, ADGRB3, CACNB4, SPARCL1, HPCAL4, RXFP1, CACNA1E,
ZDHHC23, TLN2, ATP8A1, PCDHGC5, UNC13C, LRRK2, DGKI, CLASP2, SAMD12, PDZD2, PRKACB, DIRAS2, HSPA12A, ACSL6, NAPB, C11orf87, SLC7A14, RGS7, VSNL1, FUT9, THRB, LMTK2, RAB3C, GABRG1, NAP1L2,
MAP2, BRINP2, HS6ST3, RAB11FIP4, MAP1A, ZNF365, GABRG2, PI4KA, LMBRD2, C4orf50, ATRNL1, INPP4A, LSAMP, FMN1, RASGRF2, ATP2B1, UBR3, CHN1, LRFN5, ASTN1, FAM169A, SYN2, SERPINI1, LDLRAD4, SLC8A1,
ARHGAP21, PPP3R1, GPR61, MTURN, FBXW7, PPFIA2, WDFY3, SYT1, MPRIP, MBNL2, ARHGAP32, GAS7, KRT222, LNX1, EPHA6, SERINC1, DYNC1H1, BSN, PHF24, ZNF483, SGTB, KIF1B, BLTP1, ATP8A2, GRIA3,
PTPN11, NECAB1, SECISBP2L, PPP2R2C, SLC1A2, TACC1, EFR3A, PCDH1, TTLL7, OXR1, CLCN4, OTOGL, SCN1A, RASGRF1, PPP1R16B, VXN, SLC1A1, RAP1GAP2, CTNNA2, IDS, TSPOAP1, CLIP4, LMO3, DOCK4, PJA2,
SPTBN2, GABARAPL1, SORBS1, CPE, AKT3, VSTM2A, RGS4, NETO1, ATP2B3, CACNA2D1, C1orf115, CYRIA, TRIM2, RBFOX1, CHRM3, CAMK4, WI2-1896O14.1, C1QL3, NTRK3, HOMER1, NBEA, KIAA0513, ADCY2, ENC1, MOAP1,
GRAMD1B, HECTD4, CAMK2A, CSRNP3, NR1D2, BRINP1, SPHKAP, CLVS2, STUM, GUCY1B1, FAM135B, MAPK1, SYT11, CHIC1, GRIK2, PTPRR, NSF, DMXL2, TMEM132B, CPEB3, MAPK10, GPR158, BTBD8, YWHAG, PRKAR1A,
PDE2A, PNMA2, CBLN2, SVOP, ZFYVE9, COBL, KIAA0319, GAD2, RAB6B, CLSTN2, DLGAP2, PCDH9, PPP4R4, MICU3, KBTBD11, NLK, PLCL1, ANKS1B, SNAP91, TMEM132D, PAK1, PEG3, CAMSAP2, KIF3A, SNAP25

Transcription factor: HIVEP2 (HIVEP zinc finger 2)
